Organism: Drosophila melanogaster
Source: FlyBase phenotype annotations (phenotypic class, or the anatomical structure affected)

Genes whose perturbation gives this phenotype (3):
- peb (pebbled): peb<hnt-1> (somatic clone) PMID:11959832
- Delta (delta): Delta<RF> (heat sensitive) PMID:7619731
- Dr (Drop): Dr<Mio> PMID:11336502

Phenotype: five-cell ommatidial precursor cluster
Ommatidial precursor cluster composed of five photoreceptor precursor cells; R8, R2, R5, R3 and R4. This precursor cluster is formed when the mystery cells leave the cluster to rejoin the surrounding, unpatterned epithelium. The nuclei of the remaining cells rise apically whereas the nuclei of the surrounding cells descend.
Identifier: FBbt:00001771
Synonyms: five-cell ommatidial precursor
Parent terms: is a ommatidial precursor cluster
